Gene list: positive regulation of cellular component movement
Species: Homo sapiens
Database: Harmonizome dataset GO Biological Process Annotations 2015
Description: Any process that activates or increases the frequency, rate or extent of the movement of a cellular component. (Gene Ontology, GO_0051272)
Link: http://amigo.geneontology.org/amigo/term/GO:0051272
Set type: biological process

Genes (328):
AAMP, ACTN4, ACVR1B, ADAM10, ADAM17, ADAM8, ADAM9, ADGRA2, ADORA3, ADRA2A, AGT, AIF1, AKT1, AKT2, ALOX12, AMOTL1, ANGPT1, ANGPT4, ANGPTL3, ANXA3, APC, AQP1, ARHGAP5, ARHGEF39, ARHGEF7,
ATP8A1, BAG4, BCAR1, BCAS3, BCL2, BCL6, BDKRB1, BMP2, BMP4, BMPR2, C1QBP, C3AR1, CALR, CAMK1D, CAMK2D, CAPN7, CARMIL1, CBLL1, CCBE1, CCL11, CCL19, CCL2, CCL20, CCL21, CCL24,
CCL26, CCL3, CCL5, CCL7, CCN1, CCR1, CCR2, CCR7, CD74, CDH13, CEMIP, CEP43, CFAP20, CGA, CIB1, CMKLR1, COL18A1, COL1A1, CORO1A, CREB3, CRIPTO, CSF1, CSF1R, CTSH, CXCL1,
CXCL10, CXCL11, CXCL12, CXCL13, CXCL16, CXCL2, CXCL3, CXCL5, CXCL6, CXCL8, CXCL9, CXCR2, DAB2, DAB2IP, DAPK3, DDR2, DIAPH1, DMTN, DRD1, DSCAM, EDN1, EDN2, EDN3, EDNRA, EGFR,
ELP1, ELP3, ELP5, ELP6, EPB41L5, EPHA1, ETS1, F10, F2R, F2RL1, F3, F7, FADD, FAM110C, FER, FGF1, FGF10, FGF16, FGF18, FGF2, FGF7, FGR, FLT1, FLT4, FOXC2,
FOXF1, FOXP1, FSHB, GAS6, GATA3, GCNT2, GLIPR2, GPER1, GPLD1, GRB7, HAS2, HBEGF, HDAC6, HDAC7, HDAC9, HGF, HIF1A, HRAS, HSPA5, HSPB1, HYAL1, ICAM1, IFNG, IGF1, IGF1R,
IL23A, IL4, IL6, IL6R, ILK, INS, INSL3, INSR, IRS1, IRS2, ITGA2, ITGA2B, ITGA3, ITGA5, ITGAV, ITGB1, ITGB1BP1, ITGB3, JAK2, KDR, KIT, LAMB1, LBP, LEF1, LGALS3,
LGR6, LPAR1, LRRC15, LYN, MADCAM1, MAP2K1, MAP2K2, MAPK1, MAPK14, MCAM, MEGF8, MET, MIA3, MIEN1, MMP14, MMP9, MYADM, MYLK, MYO1C, MYO1F, MYOC, NCKAP1L, NOTCH1, NOX4, NRP1,
NRP2, NSMF, NTF3, NTRK3, NUMB, ONECUT1, ONECUT2, P2RY6, PAX6, PDCD10, PDCD6, PDE4D, PDGFA, PDGFB, PDGFRA, PDGFRB, PDPN, PF4, PF4V1, PFN1, PGAM4, PHPT1, PIK3CD, PIK3R1, PLA2G7,
PLCG1, PLET1, PLVAP, PODXL, PPBP, PPM1F, PRKCA, PRKCE, PRKD1, PRKD2, PROX1, PTGS2, PTK2, PTK2B, PTP4A1, PTPRC, PTPRJ, PYCARD, RAB11A, RAB25, RAB5A, RAC1, RAC2, RACK1, RAPGEF2,
RARRES2, RELN, RET, RETN, RHOD, RNASE10, ROR2, RPS19, RPS6KB1, RRAS2, RREB1, S100A14, S100A7, S1PR1, SASH1, SCARB1, SELE, SELP, SEMA3A, SEMA4D, SEMA5A, SEMA6D, SERPINB3, SERPINE1, SMAD3,
SMURF2, SNAI1, SNAI2, SOX9, SPAG9, SPARC, SPHK1, SRC, SRGAP2C, SRPX2, STAT5B, STMN1, STX4, SUN2, SYNE2, TAC1, TACR1, TCAF2, TEK, TFAP2A, TGFB1, TGFB2, TGFBR1, TGFBR2, THBS1,
THBS4, TIRAP, TLR2, TMEM102, TNF, TNFAIP6, TNFRSF14, TNFSF14, TRIM32, TRIP6, TTLL6, TWIST1, UTS2, VEGFA, VEGFC, VEGFD, VIL1, VTN, WASHC1, WNT11, WNT5A, WNT5B, WNT7A, XCL1, ZNF268,
ZNF580, ZNF703, ZP3
